hsa00740 Riboflavin metabolism
Homo sapiens, miEAA, miRWalk Pathways mature

microRNAs (21):
- hsa-let-7a-5p
- hsa-let-7b-5p
- hsa-miR-1-3p
- hsa-miR-103a-3p
- hsa-miR-106b-5p
- hsa-miR-122-5p
- hsa-miR-124-3p
- hsa-miR-151a-3p
- hsa-miR-15b-5p
- hsa-miR-16-5p
- hsa-miR-181a-5p
- hsa-miR-186-5p
- hsa-miR-197-3p
- hsa-miR-25-3p
- hsa-miR-30a-5p
- hsa-miR-320a-3p
- hsa-miR-34a-5p
- hsa-miR-484
- hsa-miR-877-3p
- hsa-miR-877-5p
- hsa-miR-98-5p
